specific granule
Homo sapiens, Harmonizome dataset COMPARTMENTS Curated Protein Localization Evidence Scores

Granule with a membranous, tubular internal structure, found primarily in mature neutrophil cells. Most are released into the extracellular fluid. Specific granules contain lactoferrin, lysozyme, vitamin B12 binding protein and elastase. (Gene Ontology, GO_0042581)

Set type: cellular component
Association: protein-cellular component associations by integrating evidence from manual literature curation
Measurement: association by literature curation

Genes (12):
LTF, STXBP2, STXBP3, ANXA11, CRISP3, SNAP23, STX4, STX3, ANXA3, OLFM4, ADAM8, CAMP
